pheochromocytoma/paraganglioma syndrome 2
Rattus norvegicus, Alliance of Genome Resources disease annotations

A paraganglioma characterized by the development of neuroendocrine tumors, usually in adulthood that has material_basis_in heterozygous mutation in the SDHAF2 gene.

Identifier: DOID:0061217
Synonyms: familial glomus tumors 2; Paragangliomas 2; PGL2; PPGL2
Parent terms: is a Hereditary Paraganglioma-Pheochromocytoma Syndromes
Evidence codes: IEA electronic annotation

Associated genes (1):
- Sdhaf2 (succinate dehydrogenase complex assembly factor 2): implicated via orthology, IEA based on SDHAF2 (Hsa)
